Curvulinic Acid
Homo sapiens, Probes & Drugs

Targets (4):
- KMT2A (lysine methyltransferase 2A): biochemical pActivity 4.15
- MEN1 (menin 1): biochemical pActivity 4.15
- POLB (DNA polymerase beta): biochemical pActivity 4.4
- TGR: biochemical pActivity 4.3
